Regulator: Satb1 (special AT-rich sequence binding protein 1)
Species: Mus musculus
Database: RegNetwork

Targets (1):
Zbtb16
